Organism: Homo sapiens
Source: Gene Ontology annotations
Aspect: molecular function
Evidence codes: IBA biological aspect of ancestor; IDA direct assay; IEA electronic annotation

Genes annotated directly (2):
- SLC25A10 (solute carrier family 25 member 10): enables, IBA; IEA
- UCP2 (uncoupling protein 2): enables, IDA PMID:24395786

Further genes annotated to more specific terms (1):
SLC25A11

GO term: malate transmembrane transporter activity
Enables the transfer of malate from one side of a membrane to the other. Malate is a chiral hydroxydicarboxylic acid, hydroxybutanedioic acid. The (+) enantiomer is an important intermediate in metabolism as a component of both the TCA cycle and the glyoxylate cycle.
Identifier: GO:0015140
Parent terms: is a C4-dicarboxylate transmembrane transporter activity
Child terms with annotated genes: oxoglutarate:malate antiporter activity (1)
